Organism: Bos taurus
Source: Gene Ontology annotations
Aspect: biological process
Evidence codes: IBA biological aspect of ancestor; IEA electronic annotation; ISS sequence or structural similarity

Genes annotated directly (5):
- EIF3B: involved in, ISS; IEA
- CTIF: involved in, IBA; IEA
- EIF4G2: involved in, IEA; ISS
- NCBP2 (nuclear cap binding protein subunit 2): involved in, IEA; ISS
- EIF2AK1: involved in, IBA; IEA

Genes annotated directly: involved in, IEA (11):
ALKBH1, BZW1, BZW2, EIF1, EIF3K, EIF4G1, EIF5, EIF5B, METAP2, NCBP1, PPP1R15A

Genes annotated directly: involved in, IBA (4):
- IMPACT (impact RWD domain protein)
- EIF2AK3
- G3MZ83
- MIF4GD (MIF4G domain containing)

Further genes annotated to more specific terms (32):
EIF4EBP1 AGO2 EIF4EBP2 EIF4EBP3 RPS6KB1 DHX29 DNAJC3 EIF2B3 METTL3 EIF2AK4 TPR UHMK1 RPS6KB2 RBM4 GIGYF1 MTOR YTHDF2 PKP1 HABP4 SH3BGRL YTHDF1 YTHDF3 EIF2B4 EIF2S1 PAIP2B
EIF2B5 PAIP2 LARP1 EIF2B1 RPL13A BOLL C14H8orf88

GO term: regulation of translational initiation
Any process that modulates the frequency, rate or extent of translational initiation.
Identifier: GO:0006446
Parent terms: is a regulation of translation
Regulates: regulates translational initiation
Child terms with annotated genes: regulation of translational initiation in response to stress (4); negative regulation of translational initiation (14); positive regulation of translational initiation (20); negative regulation of endoplasmic reticulum stress-induced eIF2 alpha phosphorylation (1); regulation of cytoplasmic translational initiation (6); regulation of translational initiation by tRNA modification (1)
